Gene set: pmepa1
Organism: Homo sapiens
Source: Harmonizome dataset GeneRIF Biological Term Annotations
Set type: biological term
Association: gene-biological term associations from literature-supported statements describing functions of genes
Measurement: association by literature curation
prostate transmembrane protein, androgen induced 1. This gene encodes a transmembrane protein that contains a Smad interacting motif (SIM). Expression of this gene is induced by androgens and transforming growth factor beta, and the encoded protein suppresses the androgen receptor and transforming growth factor beta signaling pathways though interactions with Smad proteins. Overexpression of this gene may play a role in multiple types of cancer. Alternatively spliced transcript variants encoding multiple isoforms have been observed for this gene. [provided by RefSeq, Dec 2011] (NCBI Entrez Gene Database, 56937)

Genes (3):
- AR (androgen receptor)
- NEDD4 (NEDD4 E3 ubiquitin protein ligase)
- PMEPA1 (prostate transmembrane protein, androgen induced 1)
